Zmiz1
Mus musculus, miEAA, TransmiR Transcription factors precursor

microRNAs (197):
mmu-let-7f-2, mmu-let-7g, mmu-mir-101b, mmu-mir-103-2, mmu-mir-107, mmu-mir-12185, mmu-mir-12191, mmu-mir-12192, mmu-mir-12197, mmu-mir-12202, mmu-mir-1291, mmu-mir-1306, mmu-mir-130b, mmu-mir-142a, mmu-mir-142b, mmu-mir-146b, mmu-mir-17, mmu-mir-1839, mmu-mir-1843a, mmu-mir-1843b, mmu-mir-186, mmu-mir-1892, mmu-mir-1893, mmu-mir-1894, mmu-mir-1898,
mmu-mir-18a, mmu-mir-191, mmu-mir-1938, mmu-mir-1942, mmu-mir-1945, mmu-mir-1946b, mmu-mir-1947, mmu-mir-1949, mmu-mir-1951, mmu-mir-1956, mmu-mir-1960, mmu-mir-1967, mmu-mir-1968, mmu-mir-1970c, mmu-mir-1982, mmu-mir-19a, mmu-mir-19b-1, mmu-mir-1b, mmu-mir-207, mmu-mir-20a, mmu-mir-21a, mmu-mir-22, mmu-mir-26a-2, mmu-mir-301a, mmu-mir-301b,
mmu-mir-3062, mmu-mir-3064, mmu-mir-3066, mmu-mir-3068, mmu-mir-3076, mmu-mir-3077, mmu-mir-3084-2, mmu-mir-30c-1, mmu-mir-30e, mmu-mir-3113, mmu-mir-320, mmu-mir-324, mmu-mir-3473f, mmu-mir-3473g, mmu-mir-3535, mmu-mir-3618, mmu-mir-3620, mmu-mir-423, mmu-mir-425, mmu-mir-484, mmu-mir-491, mmu-mir-497b, mmu-mir-5107, mmu-mir-5113, mmu-mir-5114,
mmu-mir-5120, mmu-mir-5122, mmu-mir-5129, mmu-mir-5130, mmu-mir-5131, mmu-mir-5133, mmu-mir-5134, mmu-mir-5136, mmu-mir-546, mmu-mir-5615-1, mmu-mir-5618, mmu-mir-5620, mmu-mir-5621, mmu-mir-5623, mmu-mir-5627, mmu-mir-6236, mmu-mir-6345, mmu-mir-6392, mmu-mir-6399, mmu-mir-6516, mmu-mir-671, mmu-mir-677, mmu-mir-686, mmu-mir-688, mmu-mir-6897,
mmu-mir-6898, mmu-mir-6899, mmu-mir-6902, mmu-mir-6910, mmu-mir-6912, mmu-mir-6913, mmu-mir-6916, mmu-mir-6918, mmu-mir-692-2, mmu-mir-692-3, mmu-mir-6921, mmu-mir-6922, mmu-mir-6925, mmu-mir-6926, mmu-mir-6929, mmu-mir-6930, mmu-mir-6931, mmu-mir-6935, mmu-mir-6936, mmu-mir-6939, mmu-mir-6944, mmu-mir-6945, mmu-mir-6948, mmu-mir-6951, mmu-mir-6952,
mmu-mir-6954, mmu-mir-6960, mmu-mir-6961, mmu-mir-6965, mmu-mir-6967-1, mmu-mir-6997, mmu-mir-7002, mmu-mir-7003, mmu-mir-7009, mmu-mir-7012, mmu-mir-7013, mmu-mir-7017, mmu-mir-7020, mmu-mir-7021, mmu-mir-7023, mmu-mir-7024, mmu-mir-7026, mmu-mir-7027, mmu-mir-7030, mmu-mir-7031, mmu-mir-7033, mmu-mir-7036a, mmu-mir-7036b, mmu-mir-7038, mmu-mir-704,
mmu-mir-7045, mmu-mir-7046, mmu-mir-7052, mmu-mir-7054, mmu-mir-706, mmu-mir-7061, mmu-mir-7062, mmu-mir-7063, mmu-mir-7068, mmu-mir-7069, mmu-mir-7071, mmu-mir-7079, mmu-mir-7081, mmu-mir-7082, mmu-mir-7083, mmu-mir-7084, mmu-mir-7089, mmu-mir-7090, mmu-mir-7116, mmu-mir-7119, mmu-mir-719, mmu-mir-7227, mmu-mir-744, mmu-mir-7578, mmu-mir-7647,
mmu-mir-7648, mmu-mir-7650, mmu-mir-7652, mmu-mir-7655, mmu-mir-7658, mmu-mir-7661, mmu-mir-7663, mmu-mir-7665, mmu-mir-7666, mmu-mir-7670, mmu-mir-7674, mmu-mir-7682, mmu-mir-7687, mmu-mir-7a-1, mmu-mir-8093, mmu-mir-8097, mmu-mir-8103, mmu-mir-8114, mmu-mir-8116, mmu-mir-92a-1, mmu-mir-9769, mmu-mir-98
